# TP73 (tumor protein p73)

Organism: Homo sapiens
Source: ChEA3 tissue library, lymphatic
Content: genes co-expressed with the factor in samples of this tissue

Co-expressed genes (300):
DUSP15 TEKT5 UTS2R TAS1R3 PIF1 HTR3A RYR1 EZH2 CALHM1 POU4F1 MAGEB2 IGKV3-31 MSH6 SRPK3 SSX13P POLA1 EGFL6 TFDP1 RFC3 CACNA1B KNOP1P1 MCM4 WDR88 ERVV-1 RFTN1
DNMT1 VAT1L UNC79 AC015922.5 LRP8 GRM8 ATP8A2 RAB3GAP2 AC087499.7 ATP2B3 RP11-434D2.11 GPAT2 MROH8 CFAP61 IGKV1D-32 OR6S1 CST9LP2 RPH3A THSD7B FANCA SSX9P CNTNAP5 AKAP5 KIRREL2 TTLL8
RP11-252A24.8 MAGEB1 ACRV1 C21orf58 HLA-DPA3 SEMA4A RP11-38O23.7 TRPM1 CSMD2 KHDC4 DSCAML1 GALNT14 SLC13A1 IGLJ4 MEP1A HELLS DLX4 MYO3A IGLJ1 NHLH1 DPP10 COL22A1 DDX12P RAD54L CNPY1
RUMY2 CCDC187 GNB3 SPMAP2 DNAH3 CDK5R2 RP11-344N17.3 MSH4 CUX2 RBFOX1 MYO15A H2AB3 IGLJ5 ZIM2 TCP10L3 BEST2 CLEC18C RP11-666O2.4 SLC31A1P1 CRHR2 ACTL6B MAGEA9 KLHL10 RP11-120K18.3 PSG6
RP11-529F4.1 ASIC4 CLK2P1 TFAP2B USH2A NRXN1 HEPACAM2 KRT36 CDHR3 PCLO ERC2 RP11-656G20.1 NUP62CL MTCO3P43 AC009948.7 SPAG17 ELL3 ADAM11 SEZ6L CCER2 OR4C13 RAX OR4D9 INSM1 GRXCR1
RP4-792G4.3 CELF3 SAGE2P ELAVL3 PANX3 ALLC RP1-136J15.5 RP11-65E22.2 SERINC4 XPOTP1 SHISAL2B AF277315.13 RP11-404F10.6 DPY19L2P1 SALL3 SLITRK1 YWHAZP4 LRTM2 OR7C1 LUZP4 ZNF859P PKIB AC104131.1 RP11-560B16.5 AK4P6
RP11-447H19.2 CRIPTOP2 NEUROD4 AC092568.1 ATOH1 POU1F1 MTND1P35 UNCX MTND5P8 REXO1L6P SNRPD2P1 YPEL5P3 FAM166AP2 CUL4AP1 RP11-311D14.1 CBLL2 VN1R69P AL356806.3 BARHL1 RP11-272P10.3 AC136352.2 DYNLL1P1 C2orf69P3 AL357140.1 UBE2V1P11
AKIRIN1P1 PSAPL1 OSBPL9P2 CTC-575C13.4 RP3-481A17.1 HMGB1P46 RP11-321E2.7 GAPDHP24 RP11-551G24.3 SOD2P1 FDPSP2 SOX1 RP11-321E2.9 RP11-552O4.2 KCTD9P3 AP000361.2 RP11-321E2.8 MTND3P22 SGO1P1 ADAM24P POU4F2 SHC1P1 AC004022.8 MTCO1P21 RP11-568G20.2
USH1G RP5-837M10.1 RECQL5 ZNF479 PAICSP4 KCNJ18 RP11-25J3.2 VTI1BP4 CICP9 RP1-203P18.1 NACA2 BRAFP1 CEACAMP11 RP11-459D22.1 C18orf63 BCO1 RP11-160C18.2 RP13-638C3.6 RP11-713C19.2 THAP12P1 RP4-614C10.1 KCNMB3P1 RPL18AP15 PTTG3P SPATA46
PTPRQ EZH2P1 RP6-159A1.2 RP11-249L21.4 ALG1L1P KCND2 ISL1 CTC-441N14.4 DUX4L32 CHRNA6 ZNF536 ZMAT4 BCRP7 AC016734.2 ESRRG DACH1 RAC1P4 FAM90A17 DNAJB3P SINHCAFP2 HNRNPH1P3 LDHAL6FP KRT18P20 SKA2P1 IRX2
RP1-4G17.5 RPS3AP39 ELAVL4 CYB5R2 RP11-234A1.1 AQP4 PCDH8 RP11-301G23.1 SYT8 MTATP6P26 TPI1P1 HILPDA ELOA3BP GLP1R KCNQ2 UNC13A DBF4P1 RP11-20I20.1 RP13-492C18.2 RCOR2 RP11-697H10.1 CHCHD2P6 RP11-211A18.2 AC005477.1 MSI1
ZNF215 POLR3DP1 YWHAEP5 SLC25A19 PDIA2 RPS3AP34 CCNE1 MAEL RGS8 TMEM25 PRDX1P1 ACAN CYP2D8P C12orf56 CD164L2 SLC8A2 PCNPP5 AC069257.6 NKAIN2 FFAR1 SLC47A2 PSG9 RPL7A IRAG2 RP11-240E2.2
